Organism: Bos taurus
Source: Gene Ontology annotations
Aspect: biological process
Evidence codes: IEA electronic annotation; ISS sequence or structural similarity

Genes annotated directly (2):
- NUDT17 (nudix hydrolase 17): involved in, IEA; ISS
- NUDT3 (nudix hydrolase 3): involved in, ISS; IEA

Further genes annotated to more specific terms (13):
- DCP2
- EDC4
- PATL1 (PAT1 homolog 1, processing body mRNA decay factor)
- DCP1A
- NUDT12 (nudix hydrolase 12)
- LSM1 (LSM1 homolog, mRNA degradation associated)
- DXO
- DCPS
- PATL2 (PAT1 homolog 2)
- EDC3
- NUDT16 (nudix hydrolase 16)
- DCP1B
- CNOT7 (CCR4-NOT transcription complex subunit 7)

GO term: RNA decapping
Cleavage of the 5'-cap of an RNA.
Identifier: GO:0110154
Parent terms: is a RNA metabolic process
Child terms with annotated genes: NAD-cap decapping (3); mRNA methylguanosine-cap decapping (11)
